leukotriene metabolic process
Rattus norvegicus, Gene Ontology annotations

The chemical reactions and pathways involving leukotriene, a pharmacologically active substance derived from a polyunsaturated fatty acid, such as arachidonic acid.

Identifier: GO:0006691
Synonyms: leukotriene metabolism
Parent terms: is a icosanoid metabolic process
Child terms with annotated genes: leukotriene biosynthetic process (16); leukotriene catabolic process (6); leukotriene B4 metabolic process (5); leukotriene A4 metabolic process (2)
Aspect: biological process
Evidence codes: IDA direct assay; IEA electronic annotation; IMP mutant phenotype; ISO sequence orthology; ISS sequence or structural similarity

Genes annotated directly (15):
- Abcc1 (ATP binding cassette subfamily C member 1): acts upstream of or within, ISO
- Abcc10 (ATP binding cassette subfamily C member 10): involved in, IEA; ISO
- Alox5 (arachidonate 5-lipoxygenase): acts upstream of or within, ISO
- Cpa1 (carboxypeptidase A1): involved in, ISS
- Cyp4f37 (cytochrome P450, family 4, subfamily f, polypeptide 37): involved in, IMP PMID:12646265
- Cyp4f5 (cytochrome P450, family 4, subfamily f, polypeptide 5): involved in, IMP PMID:12646265
- Cyp4f6 (cytochrome P450, family 4, subfamily f, polypeptide 6): involved in, IMP PMID:12646265
- Dpep1 (dipeptidase 1): involved in, ISS; IEA; ISO
- Dpep2 (dipeptidase 2): involved in, ISS; IEA; ISO
- Ggt1 (gamma-glutamyltransferase 1): involved in, ISO
- Lta4h (leukotriene A4 hydrolase): involved in, IDA PMID:3995081
- Ltc4s (leukotriene C4 synthase): acts upstream of or within, ISO | involved in, IEA; ISO
- Ncf1 (neutrophil cytosolic factor 1): acts upstream of or within, ISO
- Tlr2 (toll-like receptor 2): involved in, IDA PMID:21765618
- Tlr4 (toll-like receptor 4): involved in, IDA PMID:21765618

Genes annotated directly: involved in, IEA (4):
- Alox5ap (arachidonate 5-lipoxygenase activating protein)
- Mgst3 (microsomal glutathione S-transferase 3)
- Mgst3l1 (microsomal glutathione S-transferase 3 like 1)
- Mgst2 (microsomal glutathione S-transferase 2)

Further genes annotated to more specific terms (14):
Fcer1a, Ggt5, Cyp4f4, Camp, Pla2g1b, Cyp4f18, Alox12, Cyp4f40, Cyp4f1, Syk, Ptgr1, Prg3, Pla2g4a, Pla2g5
